Gene list: PMC9589005-mmc2.xlsx-DP DN 11-Unnamed 0
Species: Homo sapiens
Database: Enrichr library Rummagene signatures
Study: PMC9589005
Set type: gene sets mined from supplementary tables of open-access papers
Resource: https://rummagene.com/

Labelled down (21):
- ARL6IP5 (ARF like GTPase 6 interacting protein 5)
- EZR (ezrin)
- FOS (Fos proto-oncogene, AP-1 transcription factor subunit)
- FOSB (FosB proto-oncogene, AP-1 transcription factor subunit)
- FTH1 (ferritin heavy chain 1)
- IFNAR2 (interferon alpha and beta receptor subunit 2)
- ITGA4 (integrin subunit alpha 4)
- KLF2 (KLF transcription factor 2)
- KLRB1 (killer cell lectin like receptor B1)
- LMO4 (LIM domain only 4)
- MAF (MAF bZIP transcription factor)
- NDUFA6 (NADH:ubiquinone oxidoreductase subunit A6)
- PABPC1 (poly(A) binding protein cytoplasmic 1)
- PABPC3 (poly(A) binding protein cytoplasmic 3)
- PBXIP1 (PBX homeobox interacting protein 1)
- RPL17 (ribosomal protein L17)
- RPS17 (ribosomal protein S17)
- S100A11 (S100 calcium binding protein A11)
- STK17B (serine/threonine kinase 17b)
- TIGIT (T cell immunoreceptor with Ig and ITIM domains)
- ZC2HC1A (zinc finger C2HC-type containing 1A)
